Disease: spondyloperipheral dysplasia
Species: Homo sapiens
Database: Rat Genome Database disease ontology annotations
Description: An osteochondrodysplasia characterized by platyspondyly, brachydactyly type E changes, bilateral short ulnae, and mild short stature that has material basis in heterozygous mutation in the COL2A1 gene on chromosome 12q13.11.
Identifier: DOID:0112195
Synonyms: familial spondyloepiphyseal dysplasia; spondyloperipheral dysplasia, short ulna; spondyloperipheral dysplasia-short ulna syndrome; spondyloperipheral dysplasia with short ulna
Parent terms: is a autosomal dominant disease; is a osteochondrodysplasia
Evidence codes: IAGP association of genotype and phenotype

Genes annotated directly (1):
- COL2A1 (collagen type II alpha 1 chain): IAGP from ClinVar; IAGP from OMIM; IAGP from ClinVar PMID:12429249; 10 more
